condensed nuclear chromosome (GO:0000794)
Danio rerio, FishEnrichr library GO Cellular Component 2018

Set type: genes annotated to a Gene Ontology cellular component

Genes (13):
- ncaph (non-SMC condensin I complex, subunit H)
- rad21a (RAD21 cohesin complex component a)
- rad21b (RAD21 cohesin complex component b)
- aurka (aurora kinase A)
- aurkb (aurora kinase B)
- mlh1 (mutL homolog 1, colon cancer, nonpolyposis type 2 (E. coli))
- ncapd3 (non-SMC condensin II complex, subunit D3)
- ncapd2 (non-SMC condensin I complex, subunit D2)
- rad51 (RAD51 recombinase)
- rec8b (REC8 meiotic cohesin complex component b)
- rad50 (RAD50 homolog, double strand break repair protein)
- dmc1 (DNA meiotic recombinase 1)
- rad21l1 (RAD21 cohesin complex component like 1)
